microRNA set: Transitional Cell Carcinoma
Species: Homo sapiens
Database: miEAA, HMDD precursor

microRNAs (1):
- hsa-mir-34a
